Organism: Homo sapiens
Source: Comparative Toxicogenomics Database

Marker or mechanism genes (16):
- TUBB (tubulin beta class I): PMID 18806098
- PARK7 (Parkinsonism associated deglycase): PMID 18806098
- ACADM (acyl-CoA dehydrogenase medium chain): PMID 18806098
- HSPA9 (heat shock protein family A (Hsp70) member 9): PMID 18806098
- SORD (sorbitol dehydrogenase): PMID 18806098
- TLR4 (toll like receptor 4): PMID 23650378
- LGALS2 (galectin 2): PMID 18806098
- ALDH2 (aldehyde dehydrogenase 2 family member): PMID 18806098
- NOS3 (nitric oxide synthase 3): PMID 23650378
- NOS2 (nitric oxide synthase 2): PMID 17923197
- CRYL1 (crystallin lambda 1): PMID 18806098
- OAT (ornithine aminotransferase): PMID 18806098
- SNAI3 (snail family transcriptional repressor 3): PMID 18806098
- AKR1A1 (aldo-keto reductase family 1 member A1): PMID 18806098
- ENO1 (enolase 1): PMID 18806098
- SOD2 (superoxide dismutase 2): PMID 18806098

Therapeutic target genes (2):
- HBEGF (heparin binding EGF like growth factor): PMID 16567187
- LTF (lactotransferrin): PMID 16640825

Disease: Enterocolitis, Necrotizing
Identifier: MESH:D020345
